# PMC4432801-table 1.xls-down-Ensembl

Organism: Homo sapiens
Source: Enrichr library Rummagene signatures
Set type: gene sets mined from supplementary tables of open-access papers
Resource: https://rummagene.com/

Labelled down (260):
ABCD3 ABHD3 ADCY1 AK4 AK4P3 ALX1 AMMECR1 ANAPC5 AP1M1 APOBEC3B APOBEC3D APOBEC3F APOBEC3G APOBEC3H APOLD1 AQP11 AQP3 ARHGEF12 ARHGEF18 ARL2 ARRB1 ATG5 ATP8B2 B4GALT5 B4GALT7
BCL11A BDP1 BOD1L1 BPNT1 CA2 CAPN15 CARM1 CBX6 CCDC122 CCDC126 CCNG2 CDCA5 CDK4 CELSR2 CEP104 CEP68 CFL1 CHAC2 CHCHD5 CHST12 CITED1 CMTM3 CMTM4 COL5A2 CPNE3
CSNK2A1 CSNK2A3 CTDSP1 CTDSP2 CXCL12 DAAM1 DAZAP2 DDIAS DEPP1 DHCR7 DHRS2 DHX9 DRC8 DSC2 DSEL DUSP9 E2F3 E2F5 E2F7 EBAG9 ECE2 EFHD1 EFNA1 EGLN3 EIF4EBP1
ELAVL1 ELF1 ELL2 ELOVL7 ERBB3 ERICH1 ESCO1 EXOSC2 EXT1 FAM89A FBLIM1 FCHO2 FOXF2 FOXN2 FRMD5 FSTL1 FTH1 FZD5 G3BP1 GCH1 GCHFR GCLM GLRX GNB1 GPCPD1
GPD1L GPRC5A H1-2 H2AC4 H2AC8 H2BC13 HACD1 HECA HIP1 HMGB1 HMOX1 HOXD13 HPGD HSPH1 IDH2 IFIH1 IFIT2 IGF2BP2 IL18R1 IL27RA IL6ST ITGB5 JMJD8 JPT2 KCTD10
KCTD12 KCTD2 KIAA1549 KLHL28 LONRF1 LPL LRP3 LUZP1 LZTS1 MAB21L1 MAP3K20 MAP3K3 MAP4K5 MARCKSL1 MDFIC MDK MED22 MED28 MED8 MGAT4A MINK1 MSI2 MTA2 MTMR1 MYH10
MYO10 MYO1C MYRF MZT2A MZT2B NCBP2 NCBP2L NDRG1 NEO1 NFAT5 NINJ1 NMB NUDT10 NUDT11 OPN3 OSBPL8 OTUD6B PALM2AKAP2 PCK1 PCMTD2 PCYOX1L PDE5A PDLIM5 PEX10 PHLDB2
PIN1 PRP4K PWWP3B QSER1 RAB27A RAB31 RABGAP1L RDH11 RECK RIGI RNF121 RNGTT ROBO1 RSL1D1 RUNX2 SDCBP SEC23A SEH1L SENP1 SEPHS1 SERBP1 SIRT1 SLC16A4 SLC19A2 SLC1A3
SLC25A19 SLC2A13 SLC2A14 SLC2A3 SLC36A1 SLC48A1 SLC66A3 SNX17 SNX6 SOX4 SPEN SSU72 STAT1 STAU2 STXBP6 SULT1C2 SUN1 SURF4 SV2A SYNGR1 TBC1D2B TBC1D5 TCF4 TEAD3 TGFBR3
THAP2 TIA1 TIMP2 TLCD3A TLR3 TMEM106B TMEM109 TMEM245 TMTC3 TMTC4 TMUB2 TNFRSF21 TNIP1 TNPO1 TOLLIP TP53INP2 TPRN TRDMT1 TRIM14 UBE2B UBE2L6 UGCG UMAD1 USP2 USP7
VMA21 VMA22 VWA5A WAC WASL XPR1 YWHAH ZDHHC23 ZNF706 ZNF711

Study: PMC4432801
